Organism: Rattus norvegicus
Source: Gene Ontology annotations
Aspect: molecular function
Evidence codes: IBA biological aspect of ancestor; IEA electronic annotation; ISO sequence orthology; ISS sequence or structural similarity

Genes annotated directly (2):
- Nudt1 (nudix hydrolase 1): enables, IEA; ISS; IBA; ISO
- Nudt15 (nudix hydrolase 15): enables, IEA; ISO

GO term: 8-oxo-7,8-dihydroguanosine triphosphate pyrophosphatase activity
Catalysis of the reaction: 8-oxo-7,8-dihydroguanosine triphosphate (8-oxo-GTP) + H2O = 8-oxo-7,8-dihydroguanosine diphosphate (8-oxo-GDP) + phosphate. 8-oxo-7,8-dihydroguanosine triphosphate (8-oxo-GTP) is the oxidised form of the free guanine nucleotide and can act as a potent mutagenic substrate for transcription.
Identifier: GO:0008413
Synonyms: 7,8-dihydro-8-oxoguanine-triphosphatase activity; 8-oxo-7,8-dihydroguanine triphosphatase activity; 8-oxo-7,8-dihydroguanosine triphosphatase activity; 8-oxo-GTPase activity
Parent terms: is a nucleoside triphosphate diphosphatase activity
